Organism: Homo sapiens
Source: Harmonizome dataset Pathway Commons Protein-Protein Interactions
Set type: interacting protein
Association: protein-protein associations from low-throughput or high-throughput protein-protein interaction data
Measurement: association by data aggregation

Genes (2358):
ANXA2, PRKACA, MAIP1, HBG1, NUP93, RPN2, FYTTD1, HSP90AB2P, MTA1, DOCK8, ITGA5, RACK1, PDPK1, ACO2, RPAP2, ALG1, STXBP3, ATG3, GABARAP, IMMT, GLYR1, ATP1A1, EIF3K, PPP1CB, LGALS1,
KRT71, SRM, DSP, KRTCAP2, RHBDD2, PSMD3, CUL9, MOGS, MCM3, NHP2, MSN, PDCD10, NBR1, VAPA, PSMD4, RPS3, PSMC2, TENM3, EIF2S2, NR2F2, SENP1, GNB3, RPA3, NAF1, HDAC2,
SUGT1, CSNK1A1L, YWHAE, MAP2K3, RPS6KA3, BCL3, SERBP1, CCDC87, CTR9, AIRE, CAMK2D, ARF4, SLC25A3, IDH3A, RAB10, PARP4, SYNE1, DDX46, RAB35, INO80E, OLA1, RFX5, SYF2, LIMS1, CBL,
SIRT1, RAB1B, ERH, PRCC, MSI2, HDAC6, SDF2L1, KDM1A, NCOR1, PPP3CA, LYAR, SHMT2, GPRC5A, FKBP4, RBM15B, DHX36, RPL15, MACROH2A1, RCN2, PCBP1, SRP68, HUWE1, LYPLAL1, UBE3C, CASTOR3P,
ZNHIT3, VPS36, GSK3B, DAB2, SEC22B, EIF4ENIF1, CSNK2A1, TBC1D15, PCNA, NPM1, RELA, ELOC, SERPINB2, NTPCR, MAP2K2, LUC7L3, SMC3, STAB1, EHMT2, ATF2, PRMT1, SRP54, S100A9, MPRIP, NDUFA13,
LETM1, NUP188, QPCTL, EIF3B, YARS1, ELP1, RTRAF, DMAP1, MTHFD1L, CBR3, PARVB, RPL10A, APOB, GSTP1, PLSCR4, IPO5, SDCBP, SEC16A, ERVK-19, RPP30, ASNS, LRRC1, LYZ, RPL13, SLC1A2,
GNB4, ITSN2, DYNLL1, AFG2A, RCC1, MARK4, BUB1, LARP1, THRAP3, GTF3C1, MEAF6, NDUFS1, SYMPK, CCT3, RNF2, RBBP6, NIBAN2, POLR2A, SRSF3, IPO13, SERPINH1, NAPA, CMSS1, TUBB, RAB33B,
STAT2, SSR1, DDX47, TANC2, OAT, ERCC8, KIDINS220, ZNF326, FAR1, EGFR, EEF1A1, SNRPA1, SF3B1, NISCH, RPS6, KIF18A, MYL12A, KNL1, CYP2C8, AGO2, SNAP29, SRPK2, EPDR1, MAP1LC3B, FYCO1,
ACOX1, APOBEC3B, MDN1, PAF1, RCC2, HIP1R, PPP1R13B, MRPS27, RPL36AL, RPS4X, INPPL1, RANBP6, TMX1, HADHA, SCAP, PRDX2, CBR1, DNAJC7, MED4, GTF2I, NDUFA9, PPP6R1, FOXK1, SLC7A5, DDX17,
RING1, STAT1, SIKE1, SRRT, SCIN, TRAP1, KRT78, YWHAB, PAK4, SPATA7, ARL8A, CLASP1, RASSF5, ATP6V1B2, HNRNPDL, UBR4, UCK2, VAV2, UBE2C, DPF2, SHC1, STAP1, NDUFS3, MORF4L1, BCLAF1,
AP3B1, IPO9, LEO1, RPS3A, P4HA2, BAG2, DNAJC11, PSMC3, MTHFD2, MAP2K4, STRIP1, COL4A5, FAM162A, TRIM41, SRRM1, PIGK, DHX8, POLE, STAT5B, MLLT11, TMOD3, TRIM21, SERPINB13, CDC37, EMD,
PSMB4, UTP18, H1-4, NUDC, SHMT1, NOP10, GART, CCDC47, TAGLN2, CCDC85C, RPL10L, RAD23A, AP1G1, H2AZ1, CCT8, KRT82, BCAP31, FUS, IPO7, SPR, MEMO1, CAPRIN1, AKR7A2, TUBGCP4, TAF9,
FAM186B, CCNB1, WDR82, PUM1, H1-1, SACK1H, CCT7, TSSC4, KIF2C, MTA2, TP53BP2, ADAMTSL4, RARS1, TAF7, RPL7, SMC2, FLOT2, C10orf90, KIFBP, SRSF6, KPNB1, GPS2, KRT1, KBTBD6, PSMD13,
STK10, ARF6, FGFR1OP2, RTCB, MRPS14, RRP9, HIF1A, OSGEP, FOLH1, TUBB6, KAT5, SRPRB, AHSA1, GATAD2B, VPS72, RPL23A, CKB, ATP5F1B, CENPA, RPS7, FLCN, TARBP2, RSU1, YAE1, PBRM1,
PPP6C, CPSF7, FER, GSN, LARS1, BSG, BOLA2, PPIH, MGA, CAP1, P4HB, MCM4, PARVA, EEA1, ACTG2, HM13, TERT, HSPA9, SLC2A1, SHROOM3, FAU, DFFA, RPS15, RRP12, PGAM2,
LAMTOR1, PSTPIP2, MRPS11, TFIP11, PFN2, LYPLA2, TAB1, NNT, SKP1, ATP5MK, XRCC5, TPI1, BACC1, RDX, WDR45B, PGAM5, TIMM13, ARG1, EXOSC9, RPL29, ABCF1, PKN2, ACTR3, H2AC13, ZNHIT6,
KDELR2, TPM1, DIDO1, PPP1R13L, CACYBP, UBE2NL, MARK1, MAP1B, ERLIN2, NAPG, KRT15, LUC7L2, PSMG1, GTPBP1, RAB6A, MRPS28, BRIX1, DDX39A, EXOC3, SNRNP27, DRG1, DNM1L, BRI3BP, KMT2D, TPM3,
KRT77, ALDOA, GNB1, RPS20, NOMO3, TOX4, AARS1, CTNNB1, ECD, SF3B3, TP53BP1, RFC2, EPN1, HNRNPR, PPP2CB, NUP62, RAN, ABCD3, RPS19, THOC1, SNRPD2, ZMPSTE24, ARPC1A, DDX1, DDX6,
ECPAS, DIMT1, ARFIP1, PPP2R5E, DCD, WDR18, RAB11B, NOLC1, RBM39, HIGD1A, SRP72, PPP1R18, DLST, AAR2, GNB2, HMGA1, ARPC5, CDK5RAP3, NIP7, PES1, EXOC2, CRKL, EPHA3, MAD2L1, FN1,
MRPS23, PRKAB2, DNAJC10, TMEM109, DDB1, EPHX1, RFX1, HYOU1, H2BC9, ADISSP, U2AF1, DOCK1, OCIAD2, COPG2, SSRP1, TEX10, SART3, COPE, MMRN1, DNASE2, SAFB, NDUFAF4, KHSRP, MYL4, MICOS13,
SLC25A5, SIK2, RUVBL1, SMARCE1, RPS24, SEC61B, PRDX6, TBC1D2B, SLC1A5, SUMO2, TIMM23, LCP1, TTN, H1-10, PSMG2, TUBB1, THOC6, FAF1, RPL4, GPI, HDAC1, HNRNPK, RAD21, TANK, WIZ,
CPSF4, PSME3, PSMA5, CCT5, STBD1, AFG2B, ZRANB2, TGM3, FLNB, NDUFS7, ORC3, DPM1, S100A16, KHDRBS2, RAC1, BLVRB, COPA, STRN4, VCAM1, EMG1, NECAP2, PDHA1, PKP3, MELK, TCOF1,
WRAP53, UBTF, RPL13A, KRT31, CARD10, COL8A1, PIH1D1, ITPK1, TAOK2, DDX27, SIPA1, CCN1, FARSB, KRT6B, DST, H2AC4, TMEM160, SNRPG, KRT27, SMCHD1, NUP155, RAB11A, PPIL1, KEAP1, NOP58,
SUB1, MAP7, FBXO6, XPOT, WRNIP1, API5, ARGLU1, NUP50, TLN2, GTF2B, MYH10, IRAG1, PI4KA, TTC27, KRT73, ANKRD17, SLC25A6, RPL19, UQCRC1, ELF2, TOP2A, VPS28, IGF2BP3, STK3, ACTL6A,
KAT8, ZNG1F, ARAP1, C3, CLPB, G3BP1, TPM2, RBM3, NOS2, ATAD3B, RFT1, MYO3B, UGDH, SNAP23, LGALS7B, MPP2, PPFIA1, UBR2, MPP1, RIPK3, TOP1, RNF17, MLF2, PLOD3, POLR2C,
NSF, BYSL, RNGTT, TCERG1, TLN1, TPX2, DDX42, EEF2, EFTUD2, BAZ1A, P4HA1, NDUFAF3, PPP2R1A, AIMP2, CSE1L, DDX5, CSK, DBT, PRPF19, RPL36, DLD, DNM2, GULP1, EEF1A1P5, MRTO4,
PSMB6, AGFG1, GTF3C6, RPL37A, FHOD1, SEC24B, U2SURP, STUB1, NDUFB4, EIF5B, PFDN6, MME, TSG101, COPB1, SEC31B, UBE2L3, POLD1, RANBP1, ZNHIT1, LDLRAP1, MDM2, RPS18, AUP1, DSC1, NAA15,
MLKL, MED16, CAPG, NDUFA8, H3-4, UCHL5, RBBP5, NACC1, PPP2R5C, SENP6, SDF4, AURKB, DIAPH1, PPP1R12A, EPPK1, DARS1, STRN, YLPM1, G6PD, NIF3L1, TUBA4A, U2AF2, PTPN23, FAM234A, DAP3,
DDX4, AKAP8, TOP2B, NUP205, SERPINB4, EPB41L5, SMU1, PAFAH1B2, TRAPPC3, TUBGCP2, PSMC1, NUP133, ABLIM3, TSLIG3B, POFUT2, UBE2N, TTK, MAP4, PDHB, SRRM2, EZR, ARCN1, BABAM1, SLMAP, CLP1,
SLC25A4, SNRPE, HIP1, EDC4, ANXA5, POLR3E, KPNA4, CENPF, CTTN, SMARCD1, PHB2, RPN1, AIP, PIM1, DUT, SNX3, NUP88, CDC16, PTBP1, SNRPB2, RPS12, GFAP, ACTBL2, SLC25A13, NQO2,
KANSL1, LAGE3, BEND5, ERP44, FECH, EXOSC6, NME2, UBL5, H4C6, CHP1, UBA1, AKAP8L, AIFM1, PRKCB, OXSR1, SUCLG1, SERPINB3, PSMB2, ATP5PO, BCR, ILF3, GYS1, PSMD12, YWHAZ, CHMP2A,
MRPS9, GMDS, CCT2, SQOR, SLC25A21, EXOSC10, CELF2, PUM2, PPP1CA, PRKCA, MED12, PRKCSH, BUB3, PPIE, RAB5C, ZBTB7C, KTI12, PPIA, DDX54, LMO7, RANBP2, CPT2, IKBKE, EEF1G, ATP5F1A,
SPTBN1, PURA, TTI1, INTS13, AHCY, RPS25, STK4, NEK9, NASP, MCM7, IGF2R, ANXA1, TAF15, COPS5, MRPL43, TPR, GLRX3, IQCB1, FUBP1, CLTB, CAMK2G, ALDH3A2, EPRS1, KIF5B, RPL3,
PSIP1, CAD, PTBP3, PCF11, ITGA4, SUPT16H, RPL18A, HNRNPM, ATP5F1D, RBM34, PGK1, HSPA4L, ANXA7, IGHG2, SRP19, NBN, NME1, POLR1C, HTRA1, C18orf32, PIK3R4, PNP, DDX18, DDX39B, MAD1L1,
ATP5PB, TRIP12, EBNA1BP2, RPL38, USP39, CSTF3, PINX1, MYL6, GEMIN6, LZTR1, GAPDH, PDAP1, RPLP0, LGALS3BP, ZNRD2, RAB14, TIMMDC1, TOMM22, ACTR6, CHTF18, GDI2, HASPIN, FERMT3, ABHD12, MAP1A,
KRT3, RPL8, BAX, LAMP1, RPLP1, RBM45, RBM15, DDR1, FAM91A1, IGHG1, RPS23, KPNA6, DCTN1, SPIN1, H2BC13, CBX4, EEF1B2, INTS6, LRRC47, ITGAV, SLC37A4, XPO6, RPS10, PELO, SCAMP3,
PPL, MYBBP1A, PKM, SSUH2, GTF3C2, CTNNBIP1, IFIH1, EXOC5, MRPS22, NAA38, PLEC, IDH3B, KIF11, LIMA1, DAZAP1, SEC13, PRDX3, PSPC1, RPL18, TRMT1L, TNFAIP2, SSB, XPNPEP3, PSMD11, DNMT1,
EIF3G, CHLSN, HSP90AB1, SMG9, G3BP2, SURF4, DNAJB5, HSPA1L, SND1, CCDC12, EIF4A1, LRBA, RPL10, PAWR, RPS6KB2, ALB, TFPT, BCL7C, USP26, STMN1, DNAJB6, PA2G4, SOS1, METTL18, CNOT3,
PHF5A, CAMK1D, ALDH18A1, NUDT21, POLR2E, DOK1, PLK1, SLIRP, TNRC6B, LARP4, VASP, ANXA11, TAF1, RPL22, POLR1A, RPS6KA1, CPSF3, SART1, IQGAP3, NEDD4, TOMM34, SRPX, TUBB2A, GLO1, MRPS25,
OSBPL8, RPA2, GET3, EIF3C, ALDH1B1, INO80, H2AC19, RPL31, NCAPG, KRT13, AGK, PKP1, RPL7A, USP24, HDAC5, HSPA7, FUBP3, EPS15L1, PLOD1, NUP153, SLC25A19, DOCK5, SLIT2, FLG, TM9SF2,
TUBA1C, DHX9, CDKN2A, GP1BB, ALDH2, ZFYVE9, DOCK2, ETFA, RAD50, CTPS1, CARM1, RPL17, RAB1A, ITGB4, MAPKAP1, SEC31A, OTOP2, INTS8, KBTBD3, DNAAF10, SHOC2, ILF2, PML, DEPDC7, MOV10,
BCAS1, DNAJB11, HTATSF1, UBB, FBXW8, LENG9, TKT, RNH1, VPS26A, ZC3HC1, CCDC85B, PHB1, FBL, DNAJB1, RAB7A, NCAPH, HACD3, RGS20, TRRAP, MYO5C, CCT4, CDK7, EPC1, HSP90AA2P, DENND3,
LDHA, PIK3R3, HLA-B, INTS3, DHX15, MTA3, PSMA1, PDXK, ASAP1, EPB41, SF1, FLNA, FKBP8, NEK1, CYB5B, RPS27, ENAH, UBA5, ATP12A, BLM, RBBP7, HRNR, IRAK1, LONP1, YEATS4,
CD2AP, CPSF2, TUFM, ACTR8, AGO3, RAP1B, RAI14, RPL36A, NDUFA10, RPS2, MAP3K14, CDCA2, ARF1, TUBA3C, HPRT1, MBD3, GOLGA7, TMED9, YTHDF2, TFG, ACTA2, PPP1R9B, TXN, ARSB, AP2A2,
FDFT1, CAT, FAF2, H2AC12, MCM5, PPP2CA, CEPT1, SLC25A10, XPO5, NCBP1, DEK, MTREX, MGME1, NCOA7, CDK6, ARF5, RPL12, STRBP, CLTCL1, ACLY, PSMA6, FLNC, ABCF3, INO80C, KRT10,
SCRIB, URI1, SKP2, C9orf78, SEPTIN7, DDX3Y, RPS29, NSUN2, DCTN2, ELAVL1, HSPB1, RPL5, H2AZ2, UBAC2, CPNE1, SNRPA, RFC4, CTSD, TARDBP, CCDC158, MAGED1, E2F6, STRN3, ING1, PDCD6,
CCM2L, AP2A1, SNUPN, UBC, PPID, ATP9A, RPS8, VARS1, KLB, LTV1, PPP2R1B, SUV39H1, TUBB4B, GNL2, DHX16, AQR, GRB2, EEF1A2, WBP2, EIF3E, SNRNP70, PIK3CA, MRPS6, SLC7A9, BID,
KIF21A, PRPH, RPS13, SARNP, VCL, CHD4, MYO1C, H2AC1, VPS54, DIAPH3, HLTF, PRPF6, NCAPD2, SAR1A, PSMA3, CD2BP2, MSH3, LARP4B, KRT5, NCDN, NAP1L1, RALY, ZNF546, AGRN, CLIC2,
TNS2, CAMKK2, VAMP3, NXF1, PDCD6IP, POLR2B, GMPS, PAFAH1B3, SAR1B, AP1B1, ARHGEF2, DKC1, GRWD1, PNKD, UXT, UNC45A, CTTNBP2NL, WDR36, LUZP2, VTA1, GTF3C4, KPNA1, POLDIP2, SETX, SMG1,
NIPBL, BMP2K, PFKL, CAND1, LAS1L, ECT2, CHD6, TUBB2B, HSD17B12, KRT17, CLPX, RPS26, UBXN6, PHF20, GNA14, KHDRBS1, NDUFS2, FTSJ3, PCCA, HSPA5, AZI2, SMARCB1, AP2S1, FLOT1, EIF4G1,
SRI, TTC9C, MTR, CNOT9, COPS6, MAP3K11, NQO1, INPP5D, FLG2, GYG1, RBM14, STAG2, EIF4G3, PSMA7, CYP4Z2P, SMARCAD1, FMR1, PRRC2C, PIK3R1, CKAP5, MIDEAS, RPS21, STK33, LMNB1, PPP1R7,
CNN2, SLC25A18, SMC1A, XPO1, KRT2, EAF1, HJURP, CTSA, LETM2, GTPBP4, RPS15A, ANKRD28, PCBP3, ANKRD44, YBX3, NELFB, PIK3CB, ARF3, GALE, PFDN2, NFKB2, BAG4, SFI1, MLH1, LRRFIP2,
TWF1, PHC2, SNRNP40, COPB2, RBM17, BAG3, AMPD1, IARS1, EP400, RSL1D1, PON2, VPS51, SH3GLB2, RPL28, H2AC14, ACTN4, ATG4B, CHD1L, SCO2, ANXA6, CPSF1, EIF3I, SERPINB12, ARPC4, RPL26,
EIF2S3, PSMA4, RNF149, DNAJA3, CKAP4, PPP1R2, LGMN, EIF2S1, SF3A3, CFL1, HNRNPH3, NDUFA2, TRUB1, EIF3F, AGO1, PKN1, PRP4K, UMPS, NOP2, PARP1, TUBA1B, RIOK1, CDK12, MYH14, NAP1L4,
KYAT3, PIK3R2, INO80D, TNPO1, HSPG2, EIF3A, RRP1B, POLR3D, LRRC59, ATG4A, SIN3A, PLA2G4A, USP7, EED, GGH, MAN1B1, EIF2D, USP19, KRT9, UPF1, KRT8, EWSR1, CPAP, RBM7, RANGAP1,
PTK2B, PUF60, TALDO1, GOT2, WAPL, TNPO3, IST1, YWHAQ, APEX1, WDR77, DAPK3, ARPC3, LAMB2, MAP1S, DPCD, HSD17B10, EIF5, TM9SF1, STK38, CLTA, SLC4A5, F7, MED12L, SMAP2, HAX1,
STRAP, CYB5R4, MAP7D1, ANP32B, RPL35, MYCBP, GNAI3, UBE2S, MACF1, CLTC, CALCOCO2, IQSEC1, RBM10, KRT16, PCBP2, DNAH2, LRRC4, STOM, ACACA, EIF4A3, SFXN1, PTPN14, RBM4, CLNS1A, HEBP1,
PSMA2, ZNHIT2, TUBB4A, DDX21, PTPN11, PTRH2, H2AC20, POP1, HSPBP1, UTP3, CLIC1, PRPF3, ACTR5, TBL1XR1, NSD2, SUN2, FOXK2, SSBP1, EIF4A2, ACTB, NACA4P, SFN, PRKDC, SDHB, RAP2B,
ANAPC2, GCDH, TBK1, ATP5MG, SCYL2, CSTA, HNRNPD, ATP5MF, ENO1, RPSA, METTL13, EP300, AASS, TMEM205, SNRNP200, ECH1, SOX2, PPP6R3, BUB1B, TIMM10, FERMT1, CAVIN1, NR2C2, NFKBIE, TTLL12,
MAP3K3, UBE4B, RIOK3, TRIM28, DDX19B, SVIL, NSUN5, PWP1, MRPL19, PPP1R8, ATP5PD, H2AC6, CALM1, ARMC10, CSNK2B, TCP1, AHNAK, RPL35A, SF3A1, UBE2Q1, INTS12, UBN1, H2AC25, CPSF6, MAPK14,
ST13, EPS15, H2BC11, F8, DNAJA2, SMARCC1, UBA52, KTN1, RSRC1, UBAP2L, CHD3, ATP5ME, ZNF638, TAOK1, PFN1, ATP5PF, APP, RXRB, CTNND1, ESR1, ACTN1, NUP214, SUZ12, MSH6, TUBG1,
PRPF40A, EIF5A2, UACA, YTHDC2, TMT1A, KARS1, ESYT2, RPS5, CHEK1, CDC73, DHX35, SLC25A22, ERLIN1, TUBB8, MBNL1, AIMP1, RBM28, COXFA4, SRP14, PAXIP1, FAHD1, HIRA, PRPS1, KMT2A, DGAT2L7P,
PHC3, AP2B1, CDIPT, CHD8, EHMT1, PDLIM5, MAX, TNK2, CTTNBP2, USO1, INTS1, YWHAG, PMS2, EPC2, MEPCE, HMGB2, TPRN, RNF32-DT, CDC42EP1, KPNA2, GAK, NF1, GAR1, NUP107, MAP3K7,
SRSF1, GCN1, CDC23, KRT80, SYNCRIP, PLS3, VDAC2, RCN1, FBXO22, QKI, IGKV1-5, SYNJ2BP, SEPTIN9, MCCC2, TIAL1, RAD18, ERAL1, SACK1F, CUL1, GSTM1, PCMT1, SLC25A12, HNRNPA0, ATRX, PYCR1,
CANX, DSC2, PSME4, PRPF4, HIC2, HNRNPA2B1, KRT24, CD59, ASAH1, PDCD1, HCFC1, MTDH, PSMD9, HACL2, HDAC4, EIF3H, NELFCD, ALDH9A1, PRPS2, LSM3, APPL1, PRKAR2A, SACM1L, BTAF1, SNX2,
MAP1LC3A, PTGES3, CPNE3, UPF2, GRPEL1, VPS35, ABCB7, VAT1, PSMD2, ZNF281, CYB5R3, ULK3, RO60, GPC6, APBB1IP, BRD2, SUPT5H, CIZ1, ING3, CDK3, TGS1, STK24, DTYMK, YBX1, ESYT1,
CDC20, PAXBP1, C11orf68, UTRN, HMGB1, YWHAH, APPL2, EXOSC2, MYO1A, NRG1, PFDN5, TF, VDAC1, JUP, ENO2, PCCB, CWC15, POF1B, ARFGEF2, COX4I1, FANCD2, RAB15, SLC25A11, PAN2, AURKA,
H2AC7, STAMBPL1, ZNF207, MIF, FBXW7, PFKM, WDR1, MSH2, ANKRD52, TUBA1A, MYO1B, ACP1, H2BC7, RAE1, RIF1, TIMM50, RPL21, BRD8, GSTO1, EIF4H, NOPCHAP1, CALML5, ELOB, EIF4G2, VPS33B,
ASS1, SEC61A1, USP48, STRIP2, PSMD14, SMARCC2, CHD7, PSMD1, TNFRSF14, PHC1, DOCK7, SLC16A1, SRSF10, TNPO2, HNRNPU, HSP90AA1, HNRNPA1, CLIC5, MYO6, PPP3CB, KRT76, DNAJB12, TFAM, MRE11, NOP56,
YES1, IDS, TMEM33, WDR33, PSMD7, HSPD1, HNRNPH2, LMAN1, CRNKL1, RPLP2, GSK3A, ILK, TTI2, MRPS34, LRRK2, PPM1D, TNK1, DHCR7, PRKAG1, RAB39A, DYNC1I2, HBA2, SUPV3L1, USP10, NHERF1,
RACGAP1, CALR, AKR1C1, ZW10, SIK3, PRDX4, GEMIN5, PLOD2, HEATR1, OPA1, CNBP, EIF3L, NUCLEOLIN, PSMB5, UBR5, MARS1, PLRG1, DHRS7B, CDK9, MARK3, PYCR2, MORF4L2, PDIA6, THOC2, RCBTB1,
CAPN1, GTF3C3, NDC80, CSTB, MYH9, ASH2L, TUBB3, RPL11, KIF4A, RBM12B, PPP2R2B, SAXO6, NACA, VCP, H2AC21, LRRC40, RPTN, DHX30, PABPC1, PCGF6, CCDC124, ACTR2, NCOR2, EEF1AKMT3, C1QBP,
PCGF2, ALDOC, PSMC6, SRSF2, ATP2A2, TECR, NUP37, MTAP, CDKN2AIP, PPP1R11, ERCC3, DICER1, RBM22, MACC1, HK2, EEF1E1, MYCBP2, CCAR1, ROCK2, URB1, CDC27, GOLGA2, RRBP1, PTCD3, DDX20,
EHD4, CLN6, NDUFA5, NR2F6, CSNK1A1, CLINT1, NIPSNAP1, TRAF2, RBM8A, HSPA12A, OTUD4, RPL27, NUCKS1, CHTOP, LSM2, ATR, KRT19, KCNH2, SF3A2, GSTK1, CAPZA1, ACOT13, ORC2, FLII, SMARCA2,
EEF1D, ANP32A, TGM1, EEFSEC, SSR3, SRSF7, EAPP, HBG2, RPS16, PRKN, HNRNPUL2, RAF1, HNRNPCL1, DHX38, DYNC1LI2, TIA1, TAF4, RPL6, TRAF6, PAK1, WDR43, DECR1, ATG7, SENP3, CIRBP,
GPATCH4, ZYX, SREK1, GNAS, TBP, ADNP, VAV3, MMS19, TYMS, TMED10, PPT1, HP1BP3, PPP1R10, MYO15B, NUF2, SYK, MTOR, CTNNA1, RRP1, KRT18, INO80B, ACAT1, ATM, DAD1, RFC5,
MAT2A, WDR11, S100A8, KLHL12, PPA1, LMTK2, HNRNPA3, ERBIN, DNAJC13, CCNT1, ACTG1, TK1, RBMXL2, SNW1, PGRMC2, H3C2, HNRNPAB, CAPZB, RPS14, TARS1, PDLIM7, SEC24A, KIF27, NUDT1, H2BC17,
PRKCD, LUZP1, PABPC4, CHMP4B, CDK1, PPP1R9A, RPS6KA6, NEK6, TARS2, BCKDHA, ATP1A3, ITPR3, HDLBP, CORO1B, ANLN, ANAPC1, LMNA, PDIA4, UQCRC2, MRPL44, VPS33A, COIL, STOML2, HBS1L, TAF5L,
APOBEC3C, CDC5L, MAPRE1, PTGES2, TUBGCP3, SEC23A, WDR5, EXOC7, POGZ, MATR3, GLUD1, COPS3, SRSF9, TCF3, IPO8, MET, NEXN, TP53, SNRPD1, PABPN1, XRN1, FSCN1, IPO4, RASSF1, STX4,
SDHA, HSPA4, MDH2, DYNC1LI1, ISY1, PCYOX1, ASPH, PFKP, UBL4A, PPIB, SNRPD3, PPP6R2, LRWD1, DDX3X, GOLGB1, IQGAP1, GTF3C5, PNN, RBMX, HNRNPL, GSPT1, RIN2, AAK1, ERCC6L, MOB4,
SPECC1, FNIP1, PSMD6, SCAF8, SLC25A33, GMFB, BRD4, SLC39A7, SARS1, OXA1L, TUBA3E, RPL27A, HBD, CNOT12, NUFIP1, RANBP9, TBL2, IGF2BP2, ANXA4, LSM12, UBE2I, SEH1L, XRN2, BROX, DYNC1H1,
SPEN, SEC23B, GABARAPL2, COX5A, H1-5, GATAD2A, SPAG17, SREBF1, MYO9A, MKI67, SNAPC4, RPL14, TMED2, NAT10, RPL30, SYNPO, WDR48, LASP1, ANK2, MLEC, USP15, RNF130, MAPK1, STAT3, MARK2,
SRSF11, IK, PDRG1, KRT7, WDR6, PRKAG2, WDCP, HSPH1, SRPK1, LDHB, GNL3, ARHGEF1, DBN1, IDH3G, RNPS1, PCM1, TAF6, PRKCI, VRK1, LMAN2, KANK2, PRKAA1, AP2M1, H2BC12L, YBEY,
TNIK, MAGED2, DDX50, EIF4B, PRMT5, PDIA5, PSMC5, UFL1, EIF4E, STAU1, POLR2H, ATXN10, ERCC6, EIF2B4, NUP210, UBD, EXOC4, RPA1, SV2A, FASN, TMPO, IRS4, PRKAB1, PCBD1, CYCS,
COX17, RAVER1, SQSTM1, HNRNPH1, GABARAPL1, PSMD8, EPB41L3, RPLP0P6, DDOST, HINT1, SNU13, SRSF4, NFRKB, SNRPF, USP9X, NFKB1, MCRS1, TTC1, SMN2, SLC25A1, MRGBP, TRAFD1, HSPA8, SAFB2, RPS27L,
MVP, STT3A, CSNK2A2, NSMAF, ETF1, SRSF5, MAGEE2, NARS1, TGM2, ARL1, FEN1, KRT6A, SFPQ, RPS9, ERCC1, SEPTIN2, RPS28, LARP7, PRPF31, ABCE1, BRD7, PIN1, CHCHD6, PIP, ACOT8,
FAAH, DLAT, ADRM1, PDIA3, STON2, S100A11, CLEC4M, SERPINA12, PICALM, FIP1L1, POTEH, ANAPC7, LIG4, HSD17B4, PSMC4, TELO2, KRT75, STIP1, GSTM3, IRAK2, KRT6C, TFRC, NONO, GIGYF1, SPTLC1,
HSP90B1, SF3B2, CHCHD3, PCNT, XRCC6, HNRNPF, GSDME, ACTC1, ARPC2, MYO18A, IMPDH2, STAG1, KRT4, VIM, PRPF38B, RPS6KA4, PRPF39, GANAB, RPS17, NFIC, DNAJA4, NCOA5, HSPE1, SYNGR1, NIPSNAP2,
RPS11, SMG8, UBE2M, HADHB, ACADM, BZW2, EHD1, SAMHD1, SMARCA5, SPTAN1, GEMIN4, ACIN1, MAGOH, EXOC1, SLC3A2, RPAP3, PRDX1, ALKBH7, XAB2, CLPP, HNRNPC, RPL32, CDK4, SSR4, AGL,
AFG3L2, RAC2, RPL23, H1-2, QPCT, EPS8L2, MYO9B, RFC3, ETV6, CNST, TOMM70, MYL12B, BMI1, ZCCHC8, YY1, SUMO1, ATP5F1C, DSG1, CBX3, HBE1, LSM4, SNRPB, CHERP, PPP1CC, TRIP13,
CNOT1, MAP3K1, CBLB, PEF1, SGPL1, ATXN2L, H1-3, PGRMC1, CCT6A, FAM120A, ARL2, LACTB, MAP2K7, BZW1, ALYREF, COX6C, NUAK1, TAF12, IQGAP2, PAICS, IGF2BP1, DHRS7, GID8, SNRPC, EIF6,
MMP2, CFL2, ZNF121, DDX41, LRPPRC, SNRPN, CUL3, DARS2, VTN, DDX23, CORO1C, CNOT10, ATAD3A, MAPK8, FANCI, MYC, PSMB3, MCM2, NUMA1, NDRG1, PRKAA2, SEC24C, FBXO25, S100A6, SMARCA4,
ARID1A, THAP1, PRPF8, HNF4A, SF3B4, HNRNPUL1, PTBP2, CAPNS1, HELLS, ATP1B3, BCAS2, MTHFD1, TAB2, HNRNPA1L2, H2BC21, SET, ACTR1A, EIF5A, COPG1, PELP1, RBM12, BAG6, IGHM, RBBP4, COMT,
AFDN, TRA2A, HSPA6, RPL24, WDHD1, HERC2, SRP9, ABLIM1, KRT14, NDUFV2, PDCD5, ITGB1, SEPTIN11, TBKBP1, RCOR1, DDX52, QARS, PHGDH, DNAJA1, PSMB1, RAB21, IDI1, DDX19A, SRCAP, SNX12,
MRPL13, M6PR, EIF3D, HAUS7, HSPA1B, SPECC1L, SMC4, MCM6

Gene list: RUVBL2
RuvB-like AAA ATPase 2. This gene encodes the second human homologue of the bacterial RuvB gene. Bacterial RuvB protein is a DNA helicase essential for homologous recombination and DNA double-strand break repair. Functional analysis showed that this gene product has both ATPase and DNA helicase activities. This gene is physically linked to the CGB/LHB gene cluster on chromosome 19q13.3, and is very close (55 nt) to the LHB gene, in the opposite orientation. [provided by RefSeq, Jul 2008] (NCBI Entrez Gene Database, 10856)
Link: http://www.ncbi.nlm.nih.gov/gene/10856
